Organism: Macaca mulatta
Source: Gene Ontology annotations
Aspect: cellular component
Evidence codes: IBA biological aspect of ancestor; IEA electronic annotation

Genes annotated directly (3):
- PMPCA: part of, IBA; IEA
- PMPCB: part of, IBA; IEA
- UQCRC1 (ubiquinol-cytochrome c reductase core protein 1): part of, IBA

GO term: mitochondrial processing peptidase complex
A protein complex consisting of a regulatory subunit (alpha-MPP) and a catalytic subunit (beta-MPP) that catalyzes the release of N-terminal targeting peptides from precursor proteins imported into the mitochondrion.
Identifier: GO:0017087
Parent terms: is a mitochondrial protein-containing complex; is a endopeptidase complex; part of mitochondrial matrix
